Organism: Gallus gallus
Source: Gene Ontology annotations
Aspect: biological process
Evidence codes: IBA biological aspect of ancestor; IEA electronic annotation

Genes annotated directly (3):
- ARV1 (ARV1 homolog, fatty acid homeostasis modulator): involved in, IEA
- GRAMD1B (GRAM domain containing 1B): involved in, IBA
- GRAMD1C (GRAM domain containing 1C): involved in, IBA

Further genes annotated to more specific terms (19):
ABCA1, ABCG1, LDLRAP1, LOC112532644, NPC1, NPC2, OSBP, OSBPL2, PIP4K2A, RAB7A, RELCH, RILP, SERAC1, STAR, STARD4, TPCN2, VPS4A, VPS53, VPS54

GO term: intracellular sterol transport
The directed movement of sterols within cells.
Identifier: GO:0032366
Parent terms: is a sterol transport; is a intracellular lipid transport
Child terms with annotated genes: intracellular cholesterol transport (21)
